α-MSH
Homo sapiens, DGIdb

Targets (4):
- MC4R (melanocortin 4 receptor): agonist; GuideToPharmacology
- MC5R (melanocortin 5 receptor): agonist; GuideToPharmacology
- MC1R (melanocortin 1 receptor): agonist; GuideToPharmacology
- MC3R (melanocortin 3 receptor): agonist; GuideToPharmacology
